# Gene regulatory network modeling somitogenesis

Organism: Homo sapiens
Source: Harmonizome dataset WikiPathways Pathways 2024
Set type: pathway
Association: protein-pathway associations from curated pathways
Measurement: association by literature curation

Genes (11):
DLL1, EPHA4, FGF8, HES1, HES7, LFNG, MESP2, NOTCH1, RIPPLY2, TBX6, WNT3A

Link: https://www.wikipathways.org/pathways/WP2854.html
